# negative regulation of reactive oxygen species metabolic process

Organism: Gallus gallus
Source: Gene Ontology annotations
Aspect: biological process
Evidence codes: IEA electronic annotation

Any process that stops, prevents or reduces the frequency, rate or extent of reactive oxygen species metabolic process.

Genes annotated directly: involved in, IEA (6):
BRCA1, PARK2, PAX2, PINK1, SIRT2, SIRT5

Further genes annotated to more specific terms (3):
- HIF1A (hypoxia inducible factor 1 alpha subunit)
- ABCD2 (ATP binding cassette subfamily D member 2)
- PARK7 (Parkinsonism associated deglycase)

Identifier: GO:2000378
Synonyms: negative regulation of reactive oxygen species metabolism; negative regulation of ROS metabolic process
Parent terms: is a negative regulation of metabolic process; is a regulation of reactive oxygen species metabolic process
Regulates: negatively regulates reactive oxygen species metabolic process
Child terms with annotated genes: negative regulation of reactive oxygen species biosynthetic process (3)
